negative regulation of t-helper cell differentiation
Homo sapiens, Harmonizome dataset GO Biological Process Annotations 2015

Any process that stops, prevents, or reduces the frequency, rate or extent of T-helper cell differentiation. (Gene Ontology, GO_0045623)

Link: http://amigo.geneontology.org/amigo/term/GO:0045623
Set type: biological process

Genes (9):
- TNFSF4 (TNF superfamily member 4)
- HLX (H2.0 like homeobox)
- IL4 (interleukin 4)
- IL4R (interleukin 4 receptor)
- JAK3 (Janus kinase 3)
- BCL6 (BCL6 transcription repressor)
- FOXP3 (forkhead box P3)
- RC3H1 (ring finger and CCCH-type domains 1)
- SOCS5 (suppressor of cytokine signaling 5)
